Organism: Mus musculus
Source: miEAA, GO Annotations indirect mature

microRNAs (5):
- mmu-miR-181a-5p
- mmu-miR-329-3p
- mmu-miR-342-3p
- mmu-miR-362-3p
- mmu-miR-377-3p

microRNA set: alpha-beta T cell receptor complex (GO:0042105)
